Dental pulp stem cell, Dental pulp
Homo sapiens, CellMarker 2.0

Cell Ontology: CL:0000034
Papers: A nanoscale ridge/groove pattern arrayed surface enhances adipogenic differentiation of human supernumerary tooth-derived dental pulp stem cells in vitro. Archives of oral biology 2014 (PMID 24837475) | Cell proliferation-inducing protein 52/mitofilin is a surface antigen on undifferentiated human dental pulp stem cells. Stem cells and development 2015 (PMID 25590652) | The dental pulp stem cell niche based on aldehyde dehydrogenase 1 expression. International endodontic journal 2015 (PMID 26198909)
Tissue: Dental pulp
Condition: normal

Marker genes (10):
- THY1 (Thy-1 cell surface antigen): reported as CD90; experiment (PMID 26198909)
- PTPRC (protein tyrosine phosphatase receptor type C): reported as CD45; experiment (PMID 26198909)
- 3C4: experiment (PMID 25590652)
- ENG (endoglin): experiment (PMID 24837475)
- STRO-1: experiment (PMID 26198909)
- Mitofilin: experiment (PMID 25590652)
- ITGB1 (integrin subunit beta 1): reported as CD29; experiment (PMID 24837475)
- ALDH1A1 (aldehyde dehydrogenase 1 family member A1): reported as ALDH1; experiment (PMID 26198909)
- NT5E (5'-nucleotidase ecto): reported as CD73; experiment (PMID 24837475, 26198909)
- CD44 (CD44 molecule (IN blood group)): experiment (PMID 24837475, 26198909)
